Organism: Caenorhabditis elegans
Source: WormEnrichr library Phenotypes WormBase 2018
Set type: genes associated with a phenotype

Genes (25):
set-31 K08F4.3 deps-1 set-2 pgl-1 gtbp-1 hpl-2 div-1 par-5 mes-2 sas-7 set-25 mes-1 par-4 par-2 mes-6 mrg-1 meg-1 mes-5 rtcb-1 mes-3 met-2 set-1 mes-4 par-3

Set: maternal effect sterile WBPhenotype:0001504
